# Heimler syndrome 2

Organism: Rattus norvegicus
Source: Alliance of Genome Resources disease annotations
Evidence codes: IEA electronic annotation

A peroxisomal biogenesis disorder that is characterized by sensorineural hearing loss, generalised enamel hypoplasia of the permanent dentition with normal primary dentition, and nail defects and has material basis in compound heterozygous mutation in the PEX6 gene on chromosome 6p21.

Associated genes (1):
- Pex6 (peroxisomal biogenesis factor 6): implicated via orthology, IEA based on PEX6 (Hsa)

Identifier: DOID:0080624
Synonyms: HMLR2; PBD4C; peroxisomal biogenesis disorder 4C; peroxisome biogenesis disorder 4C
Parent terms: is a autosomal recessive disease; is a peroxisomal biogenesis disorder
